# mitochondrial nucleoid

Organism: Drosophila melanogaster
Source: FlyBase phenotype annotations (phenotypic class, or the anatomical structure affected)

Genes whose perturbation gives this phenotype (2):
- POLDIP2 (Polymerase (DNA-directed), delta interacting protein 2): POLDIP2<del> (spermatogenesis) PMID:39934414
- EndoG (Endonuclease G): EndoG<MB07150> PMID:22421049
